# 3-methylbutanoyl-CoA dehydrogenase activity

Organism: Drosophila melanogaster
Source: Gene Ontology annotations
Aspect: molecular function
Evidence codes: IBA biological aspect of ancestor; IEA electronic annotation; ISS sequence or structural similarity

Catalysis of the reaction: 3-methylbutanoyl-CoA + H+ + oxidized [electron-transfer flavoprotein] = 3-methyl-(2E)-butenoyl-CoA + reduced [electron-transfer flavoprotein].

Genes annotated directly (1):
- CG6638 (uncharacterized protein): enables, IEA; ISS; IBA

Identifier: GO:0008470
Synonyms: isovaleryl-CoA dehydrogenase activity
Parent terms: is a short-chain fatty acyl-CoA dehydrogenase activity
